Organism: Rattus norvegicus
Source: Gene Ontology annotations
Aspect: biological process
Evidence codes: IBA biological aspect of ancestor; IEA electronic annotation; ISO sequence orthology; ISS sequence or structural similarity

Genes annotated directly (9):
- Tcap (titin-cap): involved in, IEA; ISO
- Nkx2-5 (NK2 homeobox 5): acts upstream of or within, ISO | involved in, ISO
- Mef2d (myocyte enhancer factor 2D): involved in, ISO
- Myh7 (myosin heavy chain 7): involved in, IBA; ISO
- Aplnr (apelin receptor): involved in, IEA; ISO
- Bmp10 (bone morphogenetic protein 10): involved in, IEA; ISO
- Apela (apelin receptor early endogenous ligand): involved in, ISS
- Hand2 (heart and neural crest derivatives expressed 2): acts upstream of or within, ISO | involved in, IEA; ISO
- Myh6 (myosin heavy chain 6): acts upstream of or within, ISO | involved in, ISO

Genes annotated directly: acts upstream of or within, ISO (11):
Abcb1b, Myh10, Slc22a5, Adra1b, Gja1, Asxl2, Chd7, Abcb1a, Adra1a, Mnat1, Ttn

GO term: adult heart development
The process whose specific outcome is the progression of the adult heart over time, from its formation to the mature structure.
Identifier: GO:0007512
Parent terms: is a heart development
